HEYL (hes related family bHLH transcription factor with YRPW motif like)
Homo sapiens, ChEA3 tissue library, breast

Content: genes co-expressed with the factor in samples of this tissue

Co-expressed genes (300):
PDGFRB PLVAP MS4A8 CDHR5 DLL4 ACVRL1 MTCL3 RASA4B CHGA AEBP1 DOCK6 CRYBA2 DPEP1 GJA4 CYGB SLC38A11 COL6A2 VWA5B2 TMEM204 ADCY4 EMILIN1 ENG C1QTNF5 AC255361.1 COL18A1
CLEC14A PRODH2 SCARF1 GOLGA8M TMEM119 MBD3L2 NOTCH4 CACNA1C TIE1 SPTBN4 PODN CALY DCHS1 VASH1 ADGRA2 BGN EXOC3L1 HIC1 ARHGEF15 STAB1 PCOLCE COL6A1 SH2D3C PTPRN RAB3IL1
RASA4 DIPK2B SORBS3 BCL6B CDH5 CLDN5 RAMP2 SRRM3 CD93 PCDH12 CELF3 SPARCL1 PECAM1 OLFML2B CD34 FLT4 HSPA12B TNS2 SLC34A3 ARHGEF25 KCNH6 SYNPO NFATC4 IRAG1 CASR
LIMS2 SOX18 PLXND1 RASIP1 LRRC4B ACE SLC18A1 ADGRL4 LMOD1 GOLGA6L5P ANGPTL2 EPS8L3 LRRC32 JCAD COL4A2 SERPING1 NRXN2 RNF7P1 GIMAP1-GIMAP5 EGFL7 PTPRB GPR4 GIMAP8 RASL12 SHC2
LTBP4 MFAP4 GGT5 IGF2 SERPINF1 FLT1 KANK2 IL3RA PALD1 NID1 DNM1 C1R RERE MCF2L ISLR COL5A3 HSPG2 IGFBP7 RGS7BP LY6H GLIS2 ADAM33 HLX RIMBP2 TTLL6
ECSCR GIMAP6 SCARF2 CD248 TEX14BP RASA4DP ADAMTSL2 PTP4A3 TCF4 KANK3 ARHGEF17 MXRA8 CRISPLD2 BAIAP3 TEK FEV KDR ADAMTS10 COL15A1 RCN3 USH1C ZCCHC24 MRGPRF CAMK2B FCGRT
ADAMTS2 ZNF423 MYO15B HDAC7 C1QTNF1 SELENON C11orf96 SNTG1 CCL23 NACAD NOTCH3 SSC5D SLIT3 SLC22A17 MMP2 ZBTB47 CIROZ NUCB1 ARAP3 LDB2 EFEMP2 RUNX1T1 MTMR9LP HTRA3 RHOJ
LTBP3 ARHGEF40 FES CBX7 CPXM2 NOS3 GRIN2C COL4A1 RP11-86K22.1 MYH11 H6PD RAI2 PPP1R12C VWF CALHM2 APBB1 CTB-25J19.1 ROBO4 AQP1 PDE2A CLEC11A PRRX1 NCOR2 OLFML1 HYAL2
PLEKHO2 LMCD1 MCAM DOC2B TCN2 HDAC5 KCTD12 PLN NFIC ATXN2L SEMA3G WASH6P C1QC SLCO2B1 CPZ THBS2 VAMP2 NISCH PLPP1 COL1A1 LHFPL6 ZDHHC1 C1S DAAM2 SKI
TGFB1I1 EMCN SPPL2B FBRSL1 TSHZ3 PRELP SAFB2 MYO7B EEF1DP2 COL16A1 PLEKHM2 EBF1 FILIP1L FBXL7 CTSK RP11-52B19.1 PKDCC ACTA2 FBLN2 BICRA SFRP2 PTH1R RAPGEF3 ADRA2A KRT8P15
TBKBP1 HSPB6 CRTC3 PIP5K1C PHLDB1 TECPR1 GRAMD1A PALM ZNF358 S1PR1 CAMTA2 ZNF865 GDF10 TLE2 AC009336.19 NBL1 PRR12 RCAN2 PTGIS MEOX2 FXYD6 NKX2-2 GARRE1 TNFSF12 RGL3
EXD3 A2M MICAL1 JAM2 ARHGAP1 DCN ADAMTS4 PDE1B FMO1 RABL6 PAPLN RP11-514P8.6 CIC CILP TMEM132C PEAR1 ZBTB48 PDZRN3 RNASE1 CNRIP1 TNS1 ECE1 APOL3 STAT6 EPAS1
